Disease: Woodhouse-Sakati syndrome
Species: Homo sapiens
Database: Rat Genome Database disease ontology annotations
Description: A syndrome characterized by hypogonadism, alopecia, diabetes mellitus, intellectual deficit and extrapyramidal signs with choreoathetoid movements and dystonia that has material basis in homozygous or compound heterozygous mutation in the DCAF17 gene on chromosome 2q31.1.
Identifier: DOID:0112264
Synonyms: diabetes-hypogonadism-deafness-intellectual disability syndrome; diabetes-hypogonadism-hearing loss-intellectual disability syndrome; hypogonadism, alopecia, diabetes mellitus, mental retardation, and extrapyramidal syndrome; hypogonadism, alopecia, diabetes mellitus, mental retardation, deafness, and extrapyramidal syndrome; progressive extrapyramidal disorder with primary hypogonadism, mental retardation, alopecia; progressive extrapyramidal disorder with primary hypogonadism, mental retardation, and alopecia
Parent terms: is a autosomal recessive disease; is a intellectual disability; is a hypogonadism; is a syndrome; is a basal ganglia disease; is a Cardiac Arrhythmias; is a diabetes mellitus; is a alopecia
Evidence codes: EXP inferred from experiment; IAGP association of genotype and phenotype

Genes annotated directly (1):
- DCAF17 (DDB1 and CUL4 associated factor 17): EXP from CTD; IAGP from ClinVar; IAGP from OMIM; 7 more
